# otolith mineralization

Organism: Sus scrofa
Source: Gene Ontology annotations
Aspect: biological process
Evidence codes: IBA biological aspect of ancestor; IEA electronic annotation

The precipitation of specific crystal forms of calcium carbonate with extracellular matrix proteins in the otolith organs of the vertebrate inner ear.

Genes annotated directly (3):
- OC90 (otoconin 90): involved in, IEA
- OTOL1 (otolin 1): involved in, IEA
- OTOP1 (otopetrin 1): involved in, IBA

Identifier: GO:0045299
Parent terms: is a biomineral tissue development; is a animal gross anatomical part developmental process; part of otolith development
